MP_REDUCED_ENAMEL_THICKNESS
Mus musculus, MSigDB 2026.2.Mm, Mammalian Phenotype Ontology

thin hard coating of the exposed portion of the tooth

Exact source: MP:0002577

Members (11):
Wdr72, Sp6, Agpat2, Amelx, Gja1, Fgf10, Enam, Grem2, Dmp1, Mmp20, Ltbp3
